Ehlers-Danlos syndrome spondylodysplastic type 3
Caenorhabditis elegans, Alliance of Genome Resources disease annotations

An Ehlers-Danlos syndrome that has material basis in homozygous mutation in the zinc transporter gene SLC39A13 on chromosome 11p11 and that is characterized by short stature, hyperelastic skin and hypermobile joints, protuberant eyes with bluish sclerae, finely wrinkled palms, and characteristic radiologic features.

Identifier: DOID:0080739
Synonyms: EHLERS-DANLOS SYNDROME, SPONDYLOCHEIRODYSPLASTIC TYPE; SCD-EDS; SCDEDS; SLC39A13-RELATED CONDITION; spondylocheirodysplasia, Ehlers-Danlos syndrome-like
Parent terms: is a Ehlers-Danlos syndrome; is a osteochondrodysplasia
Evidence codes: IEA electronic annotation

Associated genes (1):
- zipt-13 (Zrt (ZRT), Irt- (IRT-) like Protein Transporter): implicated via orthology, IEA based on SLC39A13 (Hsa)
